GO term: alpha-amylase activity
Species: Xenopus tropicalis
Database: Gene Ontology annotations
Description: Catalysis of the endohydrolysis of (1->4)-alpha-D-glucosidic linkages in polysaccharides containing three or more alpha-(1->4)-linked D-glucose units.
Identifier: GO:0004556
Parent terms: is a amylase activity
Aspect: molecular function
Evidence codes: IBA biological aspect of ancestor; IEA electronic annotation

Genes annotated directly (2):
- amy2b (amylase, alpha 2B (pancreatic)): enables, IEA; IBA
- amy2a (amylase, alpha 2A (pancreatic)): enables, IEA; IBA
